Transcription factor: ZNF273 (zinc finger protein 273)
Species: Homo sapiens
Database: ChEA3, ARCHS4 co-expression library
Content: the 300 genes whose expression follows the factor's most closely across public RNA-seq samples

Co-expressed genes (300):
FAM221A, ZBTB8B, CA5A, ZNF646P1, ZNF556, ZNF713, ZNF793, DNM1P17, NPFFR1, TCF23, MORN3, ATP5F1AP8, TSLIG3C, AP4S1, ZBTB8A, HCAR1, SLC35E3, MCF2L2, TMEM212, MTCYBP9, GEMIN6, TOGARAM2, FAM227A, MPV17L, CCDC122,
ZNF431, ZNF554, ZNF506, ZNF891, PKD1L2, CFAP69, ZNF850, KIR3DX1, RPS6KA5, GTF2IRD2, GANAB, ZNF383, OR4C15, CFAP221, ACBD7, LRRC74B, LRRC57, NMNAT1, TMEM266, SZRD1, TRIM73, OR4A17P, OR7D2, CATSPERG, KIF6,
NEK5, ODF2L, ISY1-RAB43, U2AF2, TLCD2, ATXN7L3, XPNPEP3, APH1A, ZNF774, MOGS, TRIM72, STMND1, ZNF665, NUCB1, PCDHA4, EFCAB12, HERC2P8, BCAS4, HERC2P5, ZNF716, SDF4, DDX11L5, WTIP, ORC4, TCEANC2,
EFHC1, OLA1P3, GLB1L3, ZNF70, ZNF8, PPP5D1P, IZUMO2, SEC61A1, LINC02210, ATP1A4, CDHR4, DNAAF1, ADAMTSL3, DNAL1, RILPL1, GABPB2, MRPS17P1, NFE2L1, P4HB, SPIRE2, ZNF674, C5AR2, ZNF26, CYSLTR1, PGBD4,
INPPL1, PCDHB1, DCDC1, FLII, SPATA6L, TRMT9B, ASB3, MGAT4C, CNKSR3, DAND5, WDPCP, WDR1, HTN1, SLC25A16, METTL21A, EIF4G1, CFAP54, PSPN, TMEM182, ZNF320, RAB35, LASP1, FAM228B, ZNF382, HDLBP,
MYH9, KIAA2012, INTU, HNRNPA1P54, DNM1P46, AGO3, MGAT4B, CCDC30, RAB1B, AKT1, TSPAN19, ZNF829, YKT6, NACC1, CHST6, CFAP74, SLC2AXP1, NELFB, BLTP2, GNB1, LRRC59, TRAF7, ADGRD2, KCTD19, NOP9,
P2RX5-TAX1BP3, RHBG, RAB5C, XKR9, TMEM213, PDCD6IPP2, ACOT11, SH2D3A, CENPB, HINFP, PRKCSH, SLC9A4, SMG5, PDE4C, NMTRS-TGA3-1, IGHD1-1, IGHD1-14, IGHD1-20, IGHD1-26, IGHD1-7, IGHD1OR15-1A, IGHD1OR15-1B, IGHD2-21, IGHD4-11, IGHD4-17,
IGHD4-23, IGHD4-4, IGHD4OR15-4A, IGHD4OR15-4B, IGHD5-12, IGHD5-18, IGHD5-24, IGHD5-5, IGHD5OR15-5A, IGHD5OR15-5B, IGHD6-13, IGHD6-19, IGHD6-25, IGHD6-6, IGHD7-27, IGHVIII-22-2, TRBD1, TRDD1, TRDD2, TRDD3, TRIM60P10Y, ELOCP4, BAG6, ZNF726, TMEM192,
RSPH10B, IGHD3OR15-3A, IGHD3OR15-3B, TSPAN10, TSPY21P, MINK1, NUGGC, ELOCP13, KRTAP5-14P, AK7, LRTOMT, PRR19, UPF1, TMEM105, YWHAEP2, IFT22, FTLP16, MTND3P3, SLC14A2, ZNF445, PKM, PRPF19, CAPNS1, ZNF785, MOGAT3,
SPEF2, CDC42BPB, TSPY16P, LRRC36, OR4K7P, DMAC2L, PPP1R9B, ZNF99, DAPK2, CHMP4B, STPG1, CHPF2, HELB, ZBTB25, TMEM68, ZDHHC5, SLC39A7, IGHD2OR15-2A, IGHD2OR15-2B, PAAF1, RNFT2, NWD1, LAMP1, TPD52L2, GK5,
SLC26A8, HYKK, CFAP92, RDH13, KCNG4, ELOCP9, NANOG, CNR2, DZANK1, ZBTB3, GALR1, SH3BP5L, USP5, PIP5KL1, CCNB3P1, LYPD5, ASPA, TERB1, CDY8P, PCDHGA6, TMEM45A, RASGRP3, CYP27C1, TFE3, ZNF490,
ZKSCAN3, MYO1C, SHISA9, GSDMA, USHBP1, MANSC1, EFCAB6, MTFMT, KCNV1, PLEKHD1, FRG1HP, TLN1, CCDC40, RBM22P2, OPHN1, CA5B, MPLKIP, FAM120A, F2RL3, EFCAB11, DNAH2, SFXN2, MTND3P20, HNRNPUL2-BSCL2, PBX2
